# N-acetylglucosamine metabolic process

Organism: Caenorhabditis elegans
Source: Gene Ontology annotations
Aspect: biological process
Evidence codes: IEA electronic annotation

The chemical reactions and pathways involving N-acetylglucosamine. The D isomer is a common structural unit of glycoproteins in plants, bacteria and animals; it is often the terminal sugar of an oligosaccharide group of a glycoprotein.

Genes annotated directly (2):
- F59B2.3 (N-acetylglucosamine-6-phosphate deacetylase): involved in, IEA
- T03F6.3 (Glucosamine-6-phosphate deaminase): involved in, IEA

Identifier: GO:0006044
Synonyms: N-acetylglucosamine metabolism
Parent terms: is a amino sugar metabolic process
Child terms with annotated genes: N-acetylglucosamine catabolic process (2)
